Pad16 neuroblast
Drosophila melanogaster, Alliance of Genome Resources curated wild-type expression

Neuroblast 16 of the dorsal anterior protocerebrum.

Identifier: FBbt:00005857
Parent terms: is a dorsal anterior protocerebral neuroblast

Genes expressed here (1):
- tll (tailless): (embryonic stage 10, in situ reporter) PMID:12835380; (embryonic stage 11, in situ reporter) PMID:12835380
